Cell type: Myofibroblasts, Gut
Species: Mus musculus
Database: singleCellBase
Papers: Single-cell transcriptome analysis identifies distinct cell types and niche signaling in a primary gastric organoid model
Tissue: Gut

Markers, PMID 30872643 (2):
Acta2, Postn
